Organism: Homo sapiens
Source: Harmonizome dataset CTD Gene-Chemical Interactions
Set type: chemical
Association: gene-chemical associations by manual literature curation
Measurement: association by literature curation

Genes (8):
CASP3, CREB1, FKBP1B, NR4A1, PLAU, RYR1, RYR2, STAR

Set: Ryanodine
An insecticide alkaloid isolated from South American plant Ryania speciosa. (Chemical Entities of Biological Interest Ontology, CHEBI_8925)
Link: http://ctdbase.org/detail.go?type=chem&acc=D012433
